Organism: Saccharomyces cerevisiae
Source: YeastCyc, ConsensusPathDB

Genes (2):
GDH1 GDH3

Pathway: glutamate biosynthesis from ammonia
